# Nacc1 (nucleus accumbens associated 1, BEN and BTB (POZ) domain containing)

Organism: Mus musculus
Source: TransmiR v3, ChIP-seq

Level 1: binding at a predicted promoter (2):
- mmu-mir-101c
- mmu-mir-5620
